Organism: Homo sapiens
Source: Harmonizome dataset ESCAPE Omics Signatures of Genes and Proteins for Stem Cells
Set type: PubMedID
Association: gene-PubMedID associations by PubMedID of publication reporting gene signature
Measurement: association by data aggregation

Positive association (793):
ABCA13, ABCA4, ABCB11, ABCC3, ABCG5, ABLIM2, ACAD11, ACAP1, ACKR2, ACKR3, ACOT12, ACP3, ACSM3, ACTA1, ACTG2, ACYP2, ADAMTS8, ADCY5, ADCY6, ADGRE5, ADGRG6, ADHFE1, ADM2, ADRA2A, AFF1,
AGRP, AHNAK, AKT1, ALDH1A2, ALDH1A3, ALDH1B1, AMIGO2, AMOT, ANAPC10, ANG, ANGPT2, ANXA2, ANXA3, ANXA5, AP3B2, AP3M2, APBB1IP, APCDD1, APLN, APPL1, AQP7, ARHGAP25, ARHGDIB, ARID5A, ARIH2,
ARSA, ARSI, ART4, ASB10, ASB5, ASB9, ASPA, ASPG, ATG16L2, ATOH1, ATP2A1, ATP6V1C2, ATXN1, AVIL, B2M, B4GALT1, B4GALT5, BAAT, BACH2, BAIAP3, BATF2, BAZ1A, BAZ2B, BHMT2, BICC1,
BIK, BMP4, C11orf87, C1QL3, C1QTNF9, C1R, C1S, C8orf33, C8orf88, CA5A, CA5B, CABLES1, CACNB3, CACNG1, CALHM2, CAPN6, CASKIN1, CASP7, CASZ1, CBFA2T3, CBLL1, CCDC169, CCDC172, CCDC3, CCDC33,
CCDC80, CCDC82, CCL17, CCL7, CCN4, CCN5, CCND3, CD109, CD1D, CD2, CD24, CD274, CD276, CD46, CD52, CD55, CD7, CD83, CD8A, CD8B, CDH11, CDH2, CDHR5, CDK14, CDK15,
CDON, CDX2, CDX4, CEBPB, CES5A, CHDH, CHPT1, CHST12, CHST8, CHSY3, CIDEC, CKB, CKM, CLDN10, CLIC5, CMBL, CMPK2, CNTNAP2, COCH, COL17A1, COL22A1, COL5A1, COL5A2, COL5A3, COXFA4L3,
CPEB1, CPLANE1, CPLX2, CPLX3, CPLX4, CPNE6, CPXM2, CRISP1, CROT, CRYGA, CRYGB, CRYGC, CSF3R, CSGALNACT1, CSNK1E, CTNNAL1, CTSL, CTSS, CTXN3, CXCL10, CXCL14, CXCR4, CYB5A, CYP26A1, CYSLTR1,
DAAM2, DAB2, DCLK1, DCSTAMP, DDN, DIXDC1, DLEU2, DLK1, DMRT1, DMRT3, DMRTC2, DNAI7, DOC2B, DOK5, DPYSL2, DRAM1, DRD1, DRP2, DSC1, DSC2, DSCAM, DSPP, DTX3L, DUSP14, DUSP18,
DUSP2, DUSP4, DYNC1I1, DYRK4, ECI2, EFCAB10, EFEMP2, EFNA1, EIF2S2, EMP1, ENKUR, ENPP4, ENTPD2, ENTREP1, EPHB4, ERAP1, ERBB3, ESM1, ESRRB, ESX1, ETNK2, EVX1, FABP1, FABP3, FABP7,
FADS1, FAM131C, FAM151B, FAM161A, FAM163A, FAM3D, FAM89A, FAS, FASLG, FBXO15, FBXO27, FCGR2A, FCMR, FEZF2, FFAR2, FFAR4, FGD6, FGFR2, FHL1, FHL2, FHOD1, FLT3LG, FOS, FOXA2, FOXF2,
FOXO4, FRK, FXYD6, GALNT18, GAST, GBP1, GBP2, GBP3, GBP6, GCM2, GDPD2, GFI1B, GHR, GHRL, GJA4, GJB3, GJB4, GJB5, GLIPR2, GLIS3, GLOD5, GLRX, GNG2, GNGT1, GOLT1A,
GP5, GPAT3, GPC3, GPHA2, GPR139, GPR156, GPR20, GPR27, GPR85, GPRC5A, GRAMD1A, GRID2, GRIN3A, GSDMD, GSN, HAND1, HAPLN1, HBE1, HGD, HIP1R, HLA-G, HMCN1, HMGB3, HMGXB4, HOXA9,
HOXB13, HOXC4, HPSE, HRCT1, HS3ST3B1, HSH2D, HSPB2, HSPB3, HSPB7, HSPB8, HTR1D, HTR5BP, HTRA1, IDNK, IFI27L1, IFI35, IFIH1, IFNB1, IGF2BP1, IGFBP5, IGLL1, IHH, IL10RB, IL15, IL15RA,
IL17RC, IL24, INSM1, INSYN1, IPMK, IQCF3, IQCF5, IRAG1, IRAG2, IRAK4, IRF1, IRGM, IRX3, ISG15, ISG20, ISL2, ISLR2, ITGA1, ITGA7, ITIH3, JDP2, KANK1, KCTD15, KCTD18, KCTD19,
KDR, KIAA0040, KIAA1614, KIAA1755, KIRREL1, KL, KLK10, KLK13, KLK3, KLK5, KLK7, KRT18, KRT19, KRT8, KRT9, KRTDAP, LAMB3, LAX1, LCK, LCLAT1, LCP2, LDHB, LGALS1, LGALS12, LGALS3,
LHFPL1, LHFPL2, LHX1, LHX9, LIAT1, LIF, LIM2, LIMCH1, LIPF, LITAF, LIX1, LMAN1L, LMCD1, LOC100132146, LOC100652824, LONRF1, LOX, LOXL4, LPAR3, LRMDA, LRRC18, LTA, LUZP2, LYN, LYPD6B,
MAF, MAGEA9, MAGEB4, MAJIN, MAPK8IP2, MCOLN2, MEGF11, MEIG1, MEIS3, MELTF, METTL24, MFGE8, MGARP, MGAT5, MINAR1, MISP, MLPH, MMD, MMP15, MOB3C, MOBP, MORC4, MPPED2, MROH8, MRTFA,
MS4A5, MSC, MSX1, MTMR10, MX2, MYADML2, MYBL2, MYCL, MYL10, MYOCD, MYRFL, NANOS3, NCK2, NCMAP, NEDD9, NFE2L3, NFIB, NFKBIZ, NHLRC3, NINL, NKAIN4, NKX2-2, NKX2-4, NLRC3, NLRP5,
NME2, NMI, NNMT, NOCT, NOD2, NOL8, NOS1AP, NOTCH1, NOTCH4, NPC1L1, NPHP3, NPPB, NR5A1, NRARP, NRK, NRXN2, NT5E, NTNG1, NUAK1, NXPE3, OAS1, OBSCN, OC90, ODAD4, OGT,
OPRL1, OR2T4, OR4C11, OR4D5, OR4M1, OR6B3, PADI6, PALMD, PARM1, PARP12, PARP14, PARP4, PARP9, PATJ, PCK1, PDLIM4, PDZK1, PECAM1, PEG10, PFKFB4, PGAM2, PHF13, PHF19, PIF1, PIK3CD,
PIK3R1, PIM1, PINK1, PITX1, PKD2L1, PKDCC, PLA2G12B, PLA2G7, PLCD4, PLD1, PLEKHF2, PLEKHG3, PLEKHG4, PLET1, PLIN2, PLVAP, PLXDC1, PNLIPRP2, PODXL, POU6F2, PPFIA2, PPP1R16B, PPP1R3B, PPP1R42, PPP2R2C,
PRDM1, PRICKLE1, PRKAA2, PRKCQ, PRKD1, PRM2, PRND, PROK1, PROSER2, PRR5L, PRRT4, PRSS23, PRSS46P, PSAP, PSD3, PSMA1, PSMB10, PSMB8, PSME1, PSME2, PTGIR, PTGS1, PTH1R, PTPN20, PTPRU,
PYGL, PYROXD2, QRICH2, RAB19, RAB27A, RAB3B, RAC3, RADX, RALGDS, RAMP1, RAPH1, RASD1, RASSF5, RBFOX1, RBM43, RBMS1, RBP4, RCAN1, REEP5, REG1A, RELL1, REN, RESP18, RFFL, RFLNB,
RFX8, RGS17, RGS5, RGS7, RIC1, RIN3, RIPOR2, RNASE4, RNF128, RNF135, RNF144B, RNF182, RNF7, ROBO4, RPL18A, RSPH10B2, RTBDN, RTN3, RTP4, RUNDC3A, RYR2, RYR3, S100A16, S100A3, S100A6,
SAA2, SAA3P, SASH3, SATB2, SCARA5, SDC4, SERPINA5, SFMBT2, SGCE, SGCZ, SGO2, SH3RF2, SH3TC2, SIGLEC10, SIGLEC5, SIK1, SIRT4, SIX2, SLAMF8, SLC12A2, SLC15A2, SLC16A9, SLC22A15, SLC22A25, SLC25A18,
SLC25A20, SLC25A4, SLC26A2, SLC29A1, SLC2A3, SLC30A2, SLC35D4, SLC35F3, SLC35G2, SLC37A2, SLC38A3, SLC3A1, SLC40A1, SLC45A2, SLC4A1, SLC4A8, SLC5A1, SLC5A3, SLC60A2, SLC6A11, SLC6A12, SLC6A14, SLC6A4, SLC7A9, SLCO4C1,
SMAD6, SMIM1, SMOC2, SMPDL3A, SMYD1, SNORA62, SNORC, SNX10, SNX21, SNX7, SOCS1, SOHLH2, SORBS1, SOX21, SOX30, SOX6, SOX7, SPIC, SPIN2A, SPO11, SPRN, SPSB2, SPX, SRD5A3, SRPRA,
SRRM4, SSPOP, ST3GAL1, ST3GAL6, ST6GALNAC2, ST6GALNAC5, ST8SIA1, ST8SIA5, STARD10, STAT1, STEAP3, STRA6, STRA8, STRN, STX11, SUSD4, SYTL4, TAB3, TAF7L, TAP2, TAPBP, TAPBPL, TBC1D8, TDRD5, TDRD7,
TERB1, TEX12, TEX15, TFAP2A, TFAP2B, TFAP2C, TFCP2L1, TGFB1, TGFB2, TGFBR2, THBD, TIAM2, TINAGL1, TLR5, TM4SF5, TMBIM1, TMEM106A, TMEM117, TMEM140, TMEM178A, TMEM243, TMEM252, TMEM273, TMEM59, TMEM64,
TMEM91, TMOD2, TMOD3, TMPRSS2, TMT1B, TNFRSF17, TNFRSF25, TNFSF18, TNFSF9, TPH1, TPRG1, TRAF1, TRIM14, TRIM21, TRIM34, TRIM5, TRPM6, TSC22D3, TSHB, TTC28, TTC9B, TTYH2, TULP3, TUSC3, UBA7,
UBALD2, UBASH3B, UBE2L6, UCN2, UGDH, UHMK1, ULK1, URGCP, UROC1, UST, UTS2, VANGL1, VAX1, VIM, VPREB1, VPS54, VWA3A, VWA5A, VWA5B1, WDFY4, WDR17, WIPF1, WNT16, WNT3A, WNT5B,
WNT6, XAF1, XIST, XPNPEP2, ZBTB10, ZBTB38, ZBTB4, ZBTB44, ZC3HAV1, ZC3HAV1L, ZDHHC9, ZEB1, ZEB2, ZIM2, ZNF202, ZNF334, ZNF750, ZNF780A

Negative association (675):
AADAC, AASS, ABCA6, ABLIM1, ACOXL, ACP7, ACTN3, ADAMTS15, ADAMTS17, ADAMTS9, ADAMTSL5, ADCYAP1R1, ADGRG4, ADIPOQ, ADRB1, AFF3, AKAP11, AKAP14, ALPK3, AMIGO1, ANKRD35, ANKRD44, ANKRD6, ANKS1B, ANO2,
ANPEP, ANXA10, AP1M2, APOBEC2, APOF, APOL2, APOL6, AQP11, ARC, ARFGEF3, ARHGAP18, ARHGAP24, ARHGEF15, ARHGEF19, ARHGEF3, ARHGEF9, ARMC3, ARMCX1, ARMCX6, ARPP21, ARRDC1, ARRDC5, ATP11A, ATP13A4, ATP1A3,
ATP1A4, ATP1B2, ATP2B2, ATP2B3, B3GALT1, BATF, BCAM, BCAN, BCAR3, BCL11A, BCL11B, BCL2L10, BCL2L14, BCL6B, BDH2, BICDL2, BMERB1, BMPR1B, BNIPL, BRSK2, BST1, BTLA, C1orf115, C1orf210, C1orf54,
C21orf91, C2orf69, C3orf80, C6orf141, C7orf57, C8A, C8orf58, CABP4, CABS1, CACNA1G, CACNA1H, CACNG6, CACNG8, CALCA, CALCR, CALML4, CAMK1D, CAMK2N1, CAP2, CASQ1, CASR, CBR3, CCDC149, CCDC85A, CCER2,
CCN3, CCND1, CD207, CD38, CDC14A, CDC42EP3, CDC42EP5, CDC50B, CDH17, CDH9, CDK6, CDKL4, CDKN1C, CDRT4, CDS1, CEACAM1, CFAP161, CFAP206, CFAP77, CHD5, CHMP4C, CHRD, CHRNA1, CHRNA9, CHST5,
CHST7, CILP2, CIMAP3, CLCA3P, CLCNKB, CLDN1, CLDN5, CLDN6, CLDN9, CLMB, CLPS, CLXN, CMKLR2, COBL, COL18A1, COL2A1, COL9A3, COLEC12, COPS3, COX7B2, CPED1, CPS1, CPT1A, CRCT1, CRIP3,
CRLF1, CRYBA4, CSMD2, CTHRC1, CXCL12, CYP2B6, CYP3A7, CYP4F12, CYYR1, DAB1, DEFA1, DEFA3, DEFA4, DEFA6, DENND2D, DHH, DHRS3, DIP2C, DLEU7, DLL1, DLL4, DNAAF3, DNHD1, DNMT3A, DNMT3B,
DOCK10, DOK2, DPP4, DRC5, DTNA, DTX4, DUOX2, EAF2, EBF1, EDN1, EDN2, EEF1A2, EFNB2, EGFL6, EGR2, EIF1AX, ELL2, EN1, ENPP3, EPAS1, EPHA1, EPHA4, EPHB1, EPOP, EPPK1,
ERV3-1, ETV6, EVX2, EXPH5, EYA1, F2R, FAIM2, FBP1, FBXL21P, FCER2, FES, FGF17, FGF18, FGF20, FGF3, FGF4, FGF5, FGR, FKBP14, FLRT1, FMN2, FOXC2, FOXD3, FOXP1, FOXP4,
FRMD4A, FSD1L, FSTL5, FXYD4, FXYD7, FZD10, FZD9, GABBR1, GABRA3, GABRA5, GAD1, GADD45G, GAL3ST4, GALNT14, GALR2, GAP43, GAS7, GATA6, GBX1, GBX2, GCKR, GCNT3, GDF1, GDPD5, GFOD1,
GFRA1, GGT1, GJD2, GLI2, GNGT2, GPLD1, GPM6A, GPM6B, GPR135, GPRIN2, GRIFIN, GRM5, GRM6, GRP, GSTT2, HAL, HAPLN4, HAS2, HCK, HECW1, HENMT1, HES6, HHIP, HIPK4, HIVEP2,
HLF, HMGCLL1, HOXA4, HOXB4, HOXB7, HOXB8, HRH3, HSD11B2, HTR1B, HTR1F, HTR3A, IER5, IFIT2, IGF1, IGFBP2, IGIP, IGSF9, IL10, IL10RA, IL13RA1, IL25, IL36R, ILDR2, INHA, INHBB,
INKA2, IRAK3, IRF2BPL, IRX6, ITGA8, ITGA9, ITGB7, ITPKA, JADE2, JAG1, JAKMIP2, JAM2, JAZF1, JMY, JPH4, KCNG1, KCNJ11, KCNJ12, KCNJ3, KCNJ9, KCNK1, KCNK4, KCNQ1, KCNQ2, KCNS3,
KCTD8, KIAA0408, KIAA1549L, KIF1A, KIRREL2, KLHL7, KNDC1, KNG1, KRT75, KRTAP6-1, L3MBTL3, LAMC2, LAPTM5, LDB1, LDOC1, LEF1, LGR6, LHX5, LMO4, LOC728763, LONRF2, LORICRIN, LPAR1, LRP8, LRRC2,
LRRC8C, LRRK2, LRRN1, LRRN2, LTB, LYPD2, LYZL4, MAB21L4, MACC1, MAGEE2, MAL2, MAML3, MANBA, MAPK11, MARCKS, MARVELD3, MATK, MATN3, MBL2, MCC, MCF2, MEOX1, MESP1, MFAP2, MFAP3L,
MGAT3, MGAT5B, MIAT, MIB2, MID1IP1, MMD2, MMP11, MMP25, MPP4, MPPED1, MPV17L, MRAS, MS4A14, MS4A6A, MS4A7, MTCL3, MYBPHL, MYC, MYEF2, MYH4, MYL3, MYO18B, MYO1F, MYOT, MYPN,
NAP1L2, NAV3, NEBL, NES, NEUROD1, NGFR, NHS, NMNAT2, NMNAT3, NPAS1, NPHS1, NPL, NPR3, NPTX1, NPTX2, NPW, NR2F1, NR5A2, NRXN1, NTN1, NTRK2, NXF3, NXPH3, OCLN, ONECUT1,
OPCML, OPRK1, OR1M1, OR2AG2, OR2G6, OR5K1, OR9A2, OTOP1, OTUD6A, OVOL1, P2RY2, P2RY6, PAG1, PAK1, PAK3, PALM2AKAP2, PAX6, PAX7, PAX8, PBX1, PCDH1, PCDH17, PCDHA4, PCSK2, PCYT1B,
PDE4B, PDGFC, PDILT, PDPN, PDYN, PDZD2, PDZRN4, PFKM, PGAP1, PHACTR2, PHACTR3, PIANP, PIGW, PITPNC1, PKIB, PLA2G5, PLCXD1, PLCXD3, PLEKHF1, PLXDC2, POF1B, POLR3GL, POU3F1, POU3F3, POU4F3,
PPARGC1B, PPM1J, PPP1R1B, PPP1R26, PPP1R9B, PRAP1, PRIMA1, PRKAR2B, PRKCA, PROK2, PROM2, PROX1, PRPS2, PRRG4, PRSS22, PRSS8, PSMB11, PTCHD4, PTGER4, PTK2B, PTN, RAB15, RAB30, RAB39B, RABGAP1L,
RAI14, RAMP3, RANBP3L, RARG, RARRES1, RASGRP1, RASSF2, RCOR2, RDH16, RELN, RERG, RGS11, RIGI, RIMS4, RIPPLY1, RIT2, RNF133, RNF152, RNF212, RNF39, RPRM, RRAGB, RSPH14, RSPH4A, RTL5,
RXRG, SACK1B, SALL2, SAMD12, SAMD9L, SAXO1, SCGB1C1, SCGN, SDR42E1, SEMA3F, SEMA6A, SERPINI1, SETBP1, SFRP1, SLC15A1, SLC1A1, SLC20A2, SLC23A2, SLC25A15, SLC26A9, SLC27A2, SLC28A3, SLC35D3, SLC35F1, SLC38A5,
SLC39A8, SLC41A2, SLC52A3, SLC5A11, SLC6A1, SLC6A15, SLC6A16, SLC6A3, SLC6A7, SLC9A2, SLITRK3, SLITRK4, SLITRK5, SMIM5, SNED1, SNN, SNTB2, SORBS2, SORCS2, SOX1, SOX4, SOX8, SP8, SPON1, SPSB4,
SPTA1, ST6GAL1, ST8SIA3, STAC, STMN3, STMN4, STOX2, STPG3, STX3, STYXL1, SULT1B1, SULT6B1, SYNJ2, SYPL2, SYT11, SYT13, TAC4, TACSTD2, TAL1, TAL2, TBC1D4, TBC1D9, TCEAL6, TCERG1L, TCHH,
TDRD6, TEAD3, TEX55, TFF3, TGFBI, TGM3, THBS3, THSD1, TICAM2, TIMP4, TMC3, TMC5, TMEM171, TMEM220, TMEM238, TMEM263, TMEM35A, TMEM45B, TMEM54, TMPRSS11D, TMPRSS5, TNFAIP6, TNFRSF21, TNFSF11, TNFSF15,
TNNC2, TNNI3, TOB1, TRERF1, TRIB1, TRIB2, TRIM36, TRIM61, TRPC3, TRPS1, TSTD1, TTN, TTPA, TTYH1, TUB, UBE2DNL, UBE2J1, UBE2U, UGT1A5, UNC5CL, UPB1, UPK2, UPRT, USP28, VAV3,
VEGFC, VWA1, VWA2, VWA7, VWDE, VWF, WFDC12, WIPF3, WNT2B, WT1, XDH, XKR5, ZC3H6, ZCCHC12, ZCCHC18, ZFYVE28, ZIC1, ZIC2, ZIC5, ZKSCAN2, ZKSCAN4, ZNF652, ZNF740, ZNF786, ZSWIM6

Set: mRNA_T_19796622
Study: PMID:19796622
